Autosomal dominant intermediate Charcot-Marie-Tooth disease type E
Homo sapiens, Orphanet rare diseases and associated genes

A rare hereditary motor and sensory neuropathy disorder characterized by the typical CMT phenotype (slowly progressive distal muscle weakness and atrophy in upper and lower limbs, distal sensory loss in extremities, reduced or absent deep tendon reflexes and foot deformities) associated with focal segmental glomerulosclerosis (manifesting with proteinuria and progression to end-stage renal disease). Mild or moderate sensorineural hearing loss may also be associated. Nerve biopsy reveals both axonal and demyelinating changes and nerve conduction velocities vary from the demyelinating to axonal range (typically between 25-50m/sec).

Identifier: ORPHA:93114
Parent terms: is a Autosomal dominant intermediate Charcot-Marie-Tooth disease; is a Disorder with multisystemic involvement and glomerulopathy

Associated genes (1):
- INF2 (inverted formin 2): disease-causing germline mutation(s), PMID:22187985
